Organism: Caenorhabditis elegans
Source: Gene Ontology annotations
Aspect: molecular function
Evidence codes: IBA biological aspect of ancestor

Genes annotated directly (3):
- ptc-1 (Protein patched homolog 1;SSD domain-containing protein): enables, IBA
- bbs-1 (BBSome complex member BBS1): enables, IBA
- ptc-3 (Protein patched homolog 3): enables, IBA

GO term: smoothened binding
Binding to a smoothened (smo) protein, which interacts with patched to transmit hedgehog signals.
Identifier: GO:0005119
Synonyms: smo binding
Parent terms: is a G protein-coupled receptor binding
